Gene set: Leukemia (part 2 of 3)
Species: Homo sapiens
Database: Harmonizome dataset DISEASES Text-mining Gene-Disease Association Evidence Scores 2025
Description: A cancer that affects the blood or bone marrow characterized by an abnormal proliferation of blood cells.. A progressive, malignant disease of the blood-forming organs, characterized by distorted proliferation and development of leukocytes and their precursors in the blood and bone marrow. Leukemias were originally termed acute or chronic based on life expectancy but now are classified according to cellular maturity. Acute leukemias consist of predominately immature cells; chronic leukemias are composed of more mature cells. (From The Merck Manual, 2006)|A malignant (clonal) hematologic disorder, involving hematopoietic stem cells and characterized by the presence of primitive or atypical myeloid or lymphoid cells in the bone marrow and the blood. Leukemias are classified as acute or chronic based on the degree of cellular differentiation and the predominant cell type present. Leukemia is usually associated with anemia, fever, hemorrhagic episodes, and splenomegaly. Common leukemias include acute myeloid leukemia, chronic myelogenous leukemia, acute lymphoblastic or precursor lymphoblastic leukemia, and chronic lymphocytic leukemia. Treatment is vital to patient survival; untreated, the natural course of acute leukemias is normally measured in weeks or months, while that of chronic leukemias is more often measured in months or years. (Experimental Factor Ontology, EFO_0000565)
Set type: disease
Association: gene-disease associations from automated text-mining of biomedical literature
Measurement: association by text-mining

Genes, continued:
PPP1CA, RAD17, RCAN1, DOCK1, CEBPG, MAP2K5, DLX4, ATG10, E2F7, ACTL6A, NOP2, PYCARD, CHD3, ICAM2, CCR10, DHDH, MAGED4B, ISL1, ACVR1, MAGED4, WNT6, SYNE1, HLA-DMA, S100A8, TRPV1,
BAP1, ALDH1A2, CHGA, KRT20, PPP2R5A, HLA-DQA1, POLL, ARHGEF28, MTSS1, PTN, MBP, ZC3HAV1, VCAN, NABP1, NCF2, ERCC4, TRIM21, TGM2, ELF3, NKRF, MACROD1, PSMB10, ARHGDIA, TAB1, ING5,
PHLPP2, DUSP4, FBP1, TRIM45, PAPOLB, CDC34, EPHA7, ZC3H12A, NLRP1, FABP5, PPP1R13L, C5AR1, SDCBP, PARK7, MRE11, WNT2, PAEP, SLC22A12, TEAD1, UBA7, SDHAF2, PDK4, KLF3, USF2, PRMT3,
BTN1A1, BMPR2, PTPRT, PHF19, ACACA, AGER, ANP32A, CTNNA1, ESCO1, NUDT21, FOXD3, ING4, H1-4, FUBP1, F2R, SMURF1, CD53, SMAD6, CLPP, BCAT2, GOT2, KDM7A, CCL27, RRAS2, PF4V1,
TNFSF18, EPB41, HELLS, HOXC4, PLCB1, ZMIZ1, TRIM27, BMP6, VASP, OLR1, PLA2G4A, PADI4, TPBG, PAF1, USP42, NEUROD1, NUP153, CCNK, ACSS2, TDO2, DLX2, CYBA, PSEN1, SGK3, ZYX,
SERPINB5, SIGLEC10, D2HGDH, FDPS, FIS1, GRB10, SMC4, BCHE, MARK2, CTDSPL, RCHY1, GSDMA, HMGA1, EP400, TUBB2A, CYP24A1, CTPS1, DRAM1, SF3B2, ST6GAL1, ACO2, ATP2C1, TFAP2C, EFNA3, CLDN1,
FECH, INCENP, SRSF7, A2M, MNDA, HK1, PRKAR1A, TARDBP, ENPP3, S1PR3, UBA2, PDGFC, IRX3, GPI, TNFSF15, WNT11, DHH, FOXG1, FLII, NECTIN4, EEA1, ZMYND11, NUP88, TRAF5, ASF1A,
TIFAB, E2F5, LAMTOR5, DPP8, SPART, ACSS1, CLDN7, BABAM2, ENPEP, SOCS5, RUBCN, USP5, PAWR, PAK1, MCM3, SEMA4D, HIF3A, ALYREF, AKR1C1, ZNF77, KDM5D, TNFSF12, TFE3, WNT10B, RIPK2,
FCHSD2, NOD1, TOP3A, HSH2D, F8, DUSP3, ADGRG6, EPHA4, DUOX1, FHL2, BIN1, RPA3, PCSK1, HES4, NCSTN, MDK, GP9, SLC28A1, KIF5B, TNRC6A, GLRX, ADK, TPM1, DUSP2, SFRP5,
HDGFL1, SLIT2, TGFBI, LOC112694756, ASXL3, TPI1, KIR3DL3, FLNB, ANK3, MAP2K6, PRKAA1, DCLK1, CDCA7L, DAZAP1, CDCP1, QRSL1, KHSRP, GRB7, RGS1, CTSK, GRAP2, PODXL, LTB, HLA-F, PRMT2,
BTN2A1, GNA12, NEDD4L, ATF2, NAIP, MEAF6, MYF5, TFDP1, XRCC2, CBR3, ORAI1, MCM5, PPP3R1, TFPI, PSG5, CHFR, IL10RB, SLC46A1, NKX2-3, ING3, TBX3, LSP1, SHOC2, RAP1A, DIO3,
C4A, ZFX, TGFBR3, GAS1, WWP1, TDP2, CARD8, TANK, PFKFB2, OAS2, HAGH, SLC5A5, IRX1, STRA8, EFNA1, TXNDC9, SLC45A3, TOX2, GCSAM, TSPAN3, MTF2, FTL, FZD2, MICA, NKG7,
BMPR1A, DOCK8, ZNF143, TARBP2, MMP8, CREB3, G6PC3, PBX4, ST13, RMI1, RSPO3, SIGLEC9, NLRC4, POU3F2, GTPBP4, TUBB3, PVRIG, H1-5, GPC1, CCDC22, SALL1, CDC27, GNB1, LPP, SERPINF1,
ELOC, MFGE8, IFITM3, SMARCC2, GP6, SOX15, RAD23B, NELFCD, TG, RASGRP4, RPS26, DRD2, OTUB1, TAF3, IL34, IL5RA, XAF1, IL12RB2, ARF1, MB, PFN1, WASF2, SIGLEC8, BTN3A2, CRYZ,
POU2F2, FKBP4, CMPK1, DDX56, S1PR5, STING1, SEPTIN4, SERPINB2, GSTA1, MEPCE, DDX6, NAPRT, AVP, RECQL, ACVR1B, ATF7IP, MMP12, PGAM1, GRK2, MEIS3, MAD2L1, CHD8, PRPF40B, SERPINB9, DDX21,
LBR, SETDB2, RPS3, CMA1, TH, DIAPH1, TKTL1, METAP2, TYMP, SDHD, RPL35A, MAP3K2, TPX2, FPR2, MS4A3, DUSP8, WAPL, SESN1, C1R, RPS5, ANAPC7, PTPN22, CHI3L1, ANK2, AIRE,
PRMT8, SOCS6, BLM, GNA11, REV1, TDP1, FMOD, TPCN1, TEAD4, ZFP91, LIG1, PPP2R5C, CXCL14, GYPC, PTGDR2, HNF1B, HLA-DQA2, SRCAP, CYP17A1, MED13, IL33R, SUPT16H, RASSF5, LRBA, USP8,
NFIC, FAAP24, HOXD4, SALL2, RAD51B, REV3L, HNRNPUL1, RASGRF1, ZNF451, NCF4, ATG2B, ITGA3, PC, EMP1, PIN1, MFN1, MINK1, MED26, HFE, RAN, LCOR, SOCS7, ATAD2, LCP1, STEAP1,
PLP2, NBR1, TKT, GZMH, ULK2, PDLIM2, MBL2, UGT1A9, CLEC9A, CDH11, SMAD9, STK4, KPNB1, NLK, DOK1, LHX2, DAB2, RPS20, CARD9, NFAT5, RBP1, MCU, EML1, NR1H4, HNRNPM,
UBASH3B, DNASE1, YIPF1, UBA3, IGFBP5, PLSCR1, FDFT1, DACT1, TRPM7, IL1R2, SYNCRIP, PDZD4, FGA, ST8SIA4, PHF5A, COL3A1, DCAF1, NPPA, TRIM22, PERP, P2RY2, EIF3H, RREB1, PDE5A, THRB,
KLF9, NR0B1, SLC25A37, PAG1, SDC4, GABARAP, ZNF224, PSPH, RAPGEF3, PIDD1, RELN, CSH2, NFIX, BASP1, UBE2L6, PAICS, STX11, MAPK15, PFKFB4, UBE2M, LMO3, DYRK1B, PRKCI, KNL1, UBE2D3,
SMARCE1, WNT2B, SSX1, TRIM71, ATG101, IRAK3, SUPT6H, ZCCHC7, MAP4K4, F9, RGMA, PMS1, MED1, RRM2B, FXR1, SERPINA5, HIPK3, L3MBTL1, KCNN4, DMD, PTPRG, THBS2, HOXC11, TPT1, BEX1,
ABCB7, GFER, RAP1B, DNAJA1, S100A9, SOX1, ZNF423, EME1, UBE2D1, MTA2, IL17RA, GAS2, OAS3, ADARB2, AQP9, FCAR, ING1, TNFRSF11A, PROS1, MS4A2, DLG4, VENTX, MYL9, AOX1, EFNA2,
UIMC1, UGT2B7, PPP1R13B, FUT8, PDGFD, HOXC13, ERF, HMGCS1, TAX1BP1, SSTR2, CALCR, EBF2, ETV2, RTN4R, ACTG1, ING2, VDAC2, GNL3, RFWD3, SEPTIN7, CTSC, CDCA8, EBF4, UBE2D2, MAP4K1,
ADH5, KSR1, SMARCD2, SOX7, SLCO1A2, PRKD3, KPNA2, NAE1, IER3, SEMA3A, CYP27A1, HOPX, EYA1, RNF31, KIF20A, SSX2B, VMP1, EAF2, ZMAT3, BAZ2B, RPL26, SLC40A1, ACVR2A, ACKR1, PARG,
CDC73, SRI, MSX2, TRIM31, TNFSF13, PCNT, LZTR1, KANSL1, XRN1, ERCC6L2, MAFK, LARP7, SYCP3, NR3C2, NRF1, RNASEH2A, SMARCD1, AIF1, RBFOX3, FRS2, USP47, IPO7, OTX2, RNASE2, TNNT2,
MLANA, UTF1, FYB1, PGK2, TFR2, PNMA2, CD164, TAPBP, PDS5A, KMT5C, EBF3, MAGEA12, COX8A, BMPR1B, ARSL, SSRP1, CALCOCO2, LILRA6, SND1, PHF20, AIFM2, ARID4A, SKIL, BCL2L14, MYBBP1A,
POLDIP3, FAT4, RBM38, RPL32, PLXNB1, P4HA1, CDH3, SLC22A16, PSME3, CLDN18, C3AR1, IL13RA1, MAP3K9, ATG4D, MYSM1, CDX1, NDN, DCPS, SQLE, TSC1, PTGES, IFNL1, CS, BCL2L12, FERMT3,
PPP1R12A, POFUT1, GYPB, PPARGC1B, PTCH2, DNAJC21, HBD, PER3, SPINK2, SRSF5, SF3B3, SNRPA, USP4, RIN1, EAF1, COMT, PHF1, LRIG1, RASSF6, MCM6, WIPF1, LAP3, TIMD4, GPR132, ANXA6,
PIKFYVE, ZBTB32, TCF7L1, MGAM, HOXD8, LRPAP1, TNFAIP2, ISG20, RHOQ, SMN1, FAM107B, AZIN1, KLHL20, SAV1, TXNRD2, TBX1, ACAN, XCR1, CLEC2D, JDP2, SRSF4, USP44, RPA1, AGTR1, METTL1,
FBXO11, RIBC2, CSNK2A1, RBM5, SIK1, RBM10, IL4I1, PIWIL2, RAPGEF1, DLX5, SPRED2, PIK3C2A, SENP6, ELAVL3, USP37, RHO, NTHL1, SLC38A2, ESRP1, CHMP2A, HOXB1, IL23R, UBE2V1, ELF5, FCRLA,
HNRNPF, HOXD3, EMCN, CELF1, DCT, DCP2, DUOX2, DAZL, TMIGD2, KIF2C, TRPV2, TKTL2, DPF3, PDHA1, AHI1, PREX1, PBXIP1, PSPC1, ATXN1, MYCBP, TIPARP, HAND2, RETNLB, OTC, SOX5,
EPRS1, FOXN3, WNT7B, ENTPD2, ERCC5, WDR48, NR2F1, NR2C2, MOG, ADAMTS13, PKMYT1, AATF, KIAA1549, SLBP, L2HGDH, ABCE1, ARHGEF2, RYR2, RPS10, PTP4A2, TSPO, FZD10, ADAM9, HHIP, EPS8,
RAP2B, DUSP16, CELF2, SLC2A5, ASF1B, FMNL1, TNIK, PSMD14, EFNA4, PTGER3, CHAC1, CPT1C, UCK2, STXBP2, ITPR2, HASPIN, NFYB, STEAP3, EPHX1, RAP1GDS1, IL17RB, DDX3Y, DVL3, STK3, ARHGEF7,
NUBP2, OPTN, PORCN, SOX12, BIVM-ERCC5, BTG3, LGR4, WNT10A, RPL3, RND3, HLTF, CPT2, SRSF9, ARHGDIB, TNS3, FAT3, ZNRF3, LEO1, ADAT2, GATA5, ZBTB4, FAAP100, TRIM8, UBA6, NOP56,
GPNMB, PLEC, PPP2R5E, ADAM19, ABCB4, HHLA2, TRAF4, GRP, YEATS2, ETV7, PLCB3, WWTR1, CES1, OASL, RASGRP3, DGKA, RSPO2, REG3A, PPP1CB, ADGRL3, SLC38A1, IREB2, TCF15, RNF7, NQO2,
LYVE1, DDX43, DDX46, SEPTIN5, NEIL1, UHRF2, HBE1, ARIH2, SENP5, TUBA4A, SPRY1, CD2AP, CYP26B1, MRAS, RSAD2, AMFR, EXOSC5, BCL9L, MORF4L1, STK24, METTL5, CYP51A1, APOBEC3F, PTPN14, SLC22A2,
STAG1, MLF2, DBF4, ECT2, SLC31A1, EN1, BRMS1L, STAC, ACSL6, LRPPRC, SMARCAL1, CD300LF, C1S, NKTR, AVEN, USP20, IMMT, HSPA6, EFNB1, PTPRZ1, NDRG2, SNRPN, SNU13, LRRK2, CCL24,
ALOX12, ENPP2, BTNL8, RGS16, MADCAM1, CYP27B1, GPR183, MFF, NUAK1, PFKL, USP17L2, MAFG, ATF1, TACR1, BHLHE41, ACSL1, HUS1, PTPMT1, ADAM12, ACD, MSTN, NPAS2, LARP1, USB1, KANSL3,
UCP1, ZCCHC4, PA2G4, HOXC9, APH1A, CPEB1, SI, MXD3, NTF3, NUSAP1, AUTS2, EIF3B, STC1, LILRB3, LASP1, CD300E, TLR10, INTS3, PEG3, SIN3B, ANO1, HSPD1, TBX2, MEFV, MAP3K11,
CTAG2, MNT, LAMP5, KIF23, RGPD2, GPC2, BCL2L13, SRRM1, CTF1, EIF1, P4HA2, BEX2, BTNL9, SIK2, LHPP, CCNF, SLC44A4, E2F8, SLC22A3, SMUG1, SERPING1, EFL1, ACTN1, SIPA1, EMD,
DNAJC2, PDE7A, UGT2B15, TBX5, S100A6, CTR9, SMN2, RNF40, FOXK1, DCN, YWHAE, CDC5L, ZKSCAN7, ADM, ARF3, ARHGAP26, RBFOX2, SCO2, TUBA3D, PROX1, FCER1A, MC3R, NPY, PTPRU, PPIB,
CCL13, ASGR1, PTMA, NPM2, ZFPM2, GP2, RFX1, ATL2, MXD4, PCGF6, KLK10, RAP1GAP, GH1, DGKZ, IFI6, DCTD, CAD, FBXO5, ARHGEF1, PIK3C2G, NNMT, SPDEF, HAS2, RASSF10, PDLIM4,
DACH1, PRKCE, PPAT, STARD13, TNFSF14, TFPT, BRMS1, F11R, KCNQ1, CCAR2, CCL23, ASCL2, MMRN1, TREM1, DPP9, NEUROG1, DES, UBD, FLNC, PASD1, GYPE, AKR1B1, GAB1, OGDH, NAT10,
PARP3, BAZ1B, KLF10, POU2F1, RTL4, KPNA4, ITPKB, LTB4R, SOST, DLAT, RAE1, SOX3, PDE4B, SLC23A2, HPX, PHC1, UBE2A, CA1, MARCHF8, PAK2, FAP, RECQL5, ST3GAL1, COL2A1, FNDC3B,
TNNI3, CLTCL1, IBTK, TACC1, CORO1A, ADAMTS1, CLDN5, BAZ1A, PHOX2B, AMER1, SERPINA6, ONECUT2, CD109, ATP2A3, OXT, NDUFAB1, RPL27, PACC1, PLAAT4, LPCAT3, WWP2, MBTD1, HSF1, NFE2L1, PCK1,
UBE2E1, CST3, MYH6, UBN1, CERS6, IFNE, TNFRSF12A, UBE2O, VPS4A, ZBTB17, TRIP12, APOBEC3C, SUMO3, B3GAT2, CLEC1B, TCEA1, ANGPTL4, UMPS, FBXW11, SH3BP5, TAGLN, TAP1, PHF21A, CERS1, NMD3,
FBXO32, API5, ATOH1, AKAP12, AKAP13, PYDC1, BGN, H2AC8, PTPN12, ABCB6, ALDH18A1, VPREB3, PABPN1, EIF5, RGS2, NFATC4, PITX2, TRPV6, OLIG1, AGTR2, MCM10, YWHAB, SLC34A2, PSEN2, PFKFB1,
MAG, NR1I3, RETN, ALKBH2, CALCRL, AS3MT, SLC11A2, TRIP13, CLEC4G, PRDX4, COX4I2, APOBEC3H, CAPN2, SPO11, BAG4, WNT9A, GAST, LY6E, RASGRP2, RACGAP1, S1PR4, METTL4, HOXC10, PRPS2, FOXF1,
TEC, CBX6, TP53AIP1, TOPORS, PRKAA2, MLXIP, ZBTB10, ANKHD1, RANBP1, LGMN, MRGPRX2, SCAI, FCMR, SLC2A2, SGO1, PFN3, EXT1, RBM4, SMARCD3, PANX1, TAB3, PPP6C, LAT2, FLOT1, DPPA3,
FKBP1C, PFN4, RAPGEF4, NPIPA1, MS4A4A, ARHGAP1, CRADD, EIF3C, NMU, MDH2, ASPM, SATB2, TUBA1C, NUP62, RGS19, AK2, FST, HBS1L, ASPH, MRPL58, EHF, KLF13, ARID4B, GREB1, YIPF2,
CENPS, MT2A, HOXD11, RBP2, IKZF5, NEUROG2, CAPN1, RALBP1, CNTLN, CHAF1A, ANXA4, POLM, VIP, IL27RA, DLGAP5, SPDL1, POLQ, PKN1, IRS4, AKAP17A, IFI27, PDLIM5, MPHOSPH8, ACTN4, TRIM29,
LIMK2, SPTLC1, EPHB6, GSTM2, SIK3, KLRC3, OPRM1, GLIPR1, NR5A2, CERK, LDHC, CSNK1D, GBP1, NPAT, UBE2F, CCT4, HGS, CCN3, USP10, SLX4IP, LOXL2, CASP5, BTN3A3, RPL19, ST3GAL4,
USP3, TUBA1B, MAP3K13, PPP2R1B, SPTLC3, IL37, TUBB1, CLTA, PTPN7, IRX6, MAD1L1, KLKB1, AKAP8, APOBEC3D, ERO1A, SLC38A3, PLD2, SF1, ANXA3, ANGPTL2, MYL2, MYO1F, HLA-DRB5, TNFAIP6, PSENEN,
ARHGAP35, DUSP10, AHNAK, DTYMK, SOCS4, NLRC5, NSUN5, SLC22A4, CLDN6, CEP55, CSE1L, OLFM4, TSPAN8, SEPTIN11, LAPTM4B, IGFBP4, PDS5B, SUCLG2, BTNL3, CLPTM1L, PACSIN2, ZNF683, S100A12, SRRM2, BRPF3,
DAP, PAK6, UBE2E2, RGS6, TMSB4X, SIGIRR, RGS10, PTBP2, SETD3, UGT1A3, NID1, GATAD2A, RGS18, NOP58, CECR2, RPS6KA6, SPOPL, RBBP6, GDF1, SP140L, P2RX5, NUP210, MAP3K4, SNRNP70, ATG4C,
RASSF2, MTHFD1L, GINS2, RAB35, DSP, TAF9, NUF2, PUS7, NME9, MATR3, LYST, HOMER3, PTX3, PDE4D, MTCP1, NOLC1, CXCL6, NUDT1, SPRY4, NRP2, HOXD9, IFNK, CDC23, CDK5R1, PRLR,
ILF2, RASA2, TNS2, UCHL3, CSMD3, ACTA2, NOX5, EDNRA, EDNRB, OSBP, SNIP1, PRSS1, DNAJB9, PTGER1, DSG3, TALDO1, PTPRB, TLE3, IRF6, CSN2, SAG, PPP3CA, GNE, ST8SIA1, PNKP,
TREM2, ERMAP, GPER1, SPTLC2, SLX1A, EPHB1, ZIC1, HBG1, IFI30, CDYL, DAB2IP, CAMK1D, GFPT1, SNAP23, NCBP1, PYCR1, PRR5, KCNJ11, EIF3D, MAGI3, H1-1, CLEC4E, PPP2R3A, WNK1, DGUOK,
FZR1, PLA2G2A, MAPK6, KCNF1, LONP1, AHSA1, SPAG6, NAAA, BECN2, SRP54, RGS17, H3C2, RAD51AP1, TNS1, HPGD, HRH2, RPL10, ABCC11, MAP7, CYP2A6, EIF3E, ZNF618, THRAP3, PDIA6, PTPRA,
MYH10, RPL29, PTGES3, CDC14A, WIPI1, CLEC6A, ERBIN, CHIT1, TRPM8, DCLRE1C, PON1, UPRT, GOLGA2, CAPRIN1, POLD3, MGLL, PHF2, RPS25, CLC, APRT, RNF5, MUL1, SERBP1, TLE5, BTN2A2,
AK4, FABP7, IDH3A, BDP1, TRPC1, RGS4, RAD54L, HLA-DOA, RPS27, PDCD5, LAMC2, TERF2IP, IFNL3, UGT2B4, CCDC28A, PPP1R3A, RASSF3, WWC1, DMAP1, PGAM4, CRTC1, ANLN, RGS20, SF3B4, PCLAF,
SSX2IP, SERPINA3, RAP2A, HIF1AN, PEA15, YWHAQ, FDXR, PCM1, ADARB1, GREM1, CSTF2, NUDCD1, TRPS1, ELF2, NECTIN3, LPAR1, ALDH3A1, FCRL4, UGT2B10, POM121, FNBP1, MC1R, PPP1CC, CNTN6, SEPTIN10,
POU5F1B, TIAL1, POLRMT, LUM, MLH3, RPS18, SYNGAP1, H1-3, STIM2, SLC47A1, ARHGEF11, NANOS2, EVI2B, LTA4H, AQP3, MT1G, RAB7A, HSPE1, VKORC1, CP, VSIG4, ZIC2, ITGA9, AQP7, RNF111,
AGO4, DDX1, TCN1, CLEC2B, LIPE, CPA4, STAB1, NTSR1, MAGEC1, CCNB3, AMOT, SNAP91, ERCC6, NFKBID, NTN1, YWHAG, KLF7, AGRN, TOB1, ESRRG, TRIM62, RAB4A-AS1, NEIL2, RPS29, CA12,
EIF5A, ADD3, USP6, ADGRA3, FSTL1, IL31, FDX1, PATZ1, PNPLA2, ABCB10, TRPA1, ADORA3, RHOG, FGL1, SEMA3B, SLC1A4, ZSCAN4, FUT7, FAF1, MAP3K3, RXRB, DNM1, TFF1, UPF2, NSUN3,
A1BG, PKN3, HOMER2, UGT2A2, ST6GALNAC1, TBXT, ELP3, TUBA1A, SHARPIN, TMBIM6, CKAP2, CMTM6, KCNH1, PITX1, E4F1, ASZ1, USP36, HERC5, KLK2, PSMD4, TFPI2, AKAP9, CCN4, HIRA, PRDX6,
UGT2A3, ABCA5, ARHGAP5, AMY2A, MYO18A, RBFOX1, SMYD1, SLC23A1, AKR1C2, MOV10, RYR1, PIK3AP1, TSPAN7, PHF10, SERPINB1, CAMLG, IPO8, PPL, SLC28A2, SNX2, PTPRM, UGT2B28, HEYL, SH3KBP1, SCD5,
SNRNP200, P2RX1, CAND1, PDE4DIP, GGT1, GDF2, TGIF1, HAO1, RIOK2, TUB, TUT4, BICRA, KDM8, UBE2V2, GSTM3, RAB10, CXADR, G6PC2, CDK14, SF3A3, SMC6, RPS2, SNW1, CEBPZ, TRIM59,
RGS12, PURA, ASL, TCFL5, YIPF6, CTPS2, BTC, ARHGEF3, IL11RA, COL4A1, CNTFR, SOAT1, RPS21, EPHB3, SERPINE2, DPF2, TRPM2, PYGB, ETV3, PARP14, SUB1, BANP, PIR, MAPK4, P2RY12,
CKS2, IFNLR1, TLCD3B, AGO3, DIRAS3, HNRNPLL, ZBTB20, RPS9, FKBP2, OTUD7B, PYGL, ASCC3, GDF11, SGPL1, RGS13, EPN2, NR2F6, IGBP1, MEST, CPSF3, TRA2B, LRTOMT, XRN2, ACSL3, BMERB1,
SAP30, PIF1, RALB, KLF15, DMTF1, SF3A2, IBSP, GGPS1, ACVR2B, FUNDC1, RNASE3, EVI5, GHRL, RFXAP, AKAP1, PLCB2, PDK3, DCX, SIGMAR1, RAB2A, STAG3, CRTAM, C4B, CALD1, VAMP8,
ZBTB46, SOX13, USP25, PPP4C, SSBP1, CREB3L4, EPHA5, GNA15, ICMT, TCF21, RHOU, SPINK1, PLAGL1, SYCP1, JAZF1, SEC61A1, APOC1, UGT2B11, RNASEH1, SLC22A8, PRDM5, NDUFA13, GSTO1, SEMA6A, USP24,
HSPG2, EIF5A2, KPNA1, TFDP3, CLDN4, C1QA, SLC1A3, HSPBP1, PIP4K2C, BCAP31, BMP1, CDK16, PCGF5, LY86, PTPRS, NTS, LEUTX, UBE2L3, CCL3L1, SLC20A2, RPP30, LIPA, IFITM2, ADGRB1, TGIF2,
PLEKHF1, RAB22A, ALOX5AP, SULT1C4, ADRM1, ATG9A, HBA2, DAD1, PDCD6IP, HAVCR1, TCEA3, UBB, AZU1, RTF1, FAAP20, MUC5AC, USH2A, OSMR, CSMD1, KRT17, MBD1, PRRC2A, ZNF362, ZHX2, ALDH1L2,
RPL30, UGT1A5, POGLUT1, MAPKAPK3, GTF3C1, GAD1, IKZF4, FBXL2, MIER1, SRXN1, CCL15, ANP32B, NEK7, DEAF1, NAB2, COL4A2, RASD1, PTPA, JAML, SAFB, IL26, GFM1, LRP2, PRSS3, HMGB2,
NELFE, ATG4A, XCL2, INHBA, ACTA1, SIM2, ATP5F1B, WDR4, SULF2, ESAM, AK1, BLVRA, IRX2, UBE2B, TPM4, SIGLEC5, PAX9, ADRB3, NPLOC4, ZFHX3, IL9R, CDCA7, CD248, ALAS1, NAP1L1,
DYRK3, POLA1, SIX2, ACP1, PELI1, RBM25, ITGB5, IL19, RIOK1, CNOT6, DDX11, TRIM32, IPO4, PARP4, ADAM29, HMBOX1, GRN, HES6, RRN3, STK17B, MBNL3, HAT1, TSPAN32, PGAM5, H2AZ2,
ADIPOR1, SUN1, DUT, IRX5, LEFTY1, ATF7, TRPV4, RCBTB1, RRAGC, PCK2, STX17, DLX6, PRNP, ARPP21, AMY1B, GSDMB, RFC4, CAMTA1, CFH, CCL14, CLIC1, MYLK, TES, ACR, RASAL1,
NR6A1, TEAD2, ITSN1, PIK3IP1, RFX5, TIMELESS, SPAM1, PCLO, RPL6, RPL4, ZFP64, POU3F3, GABPB1, PUM1, WASF1, PARD3, CYSLTR1, F10, NCAPG, AHSP, TNS4, TDRD3, ENPP1, UQCRC2, TBL1Y,
HIVEP2, SEMA4F, PSMD1, EIF4E2, CCL26, FUT1, ME1, DUSP7, SRSF11, SYNE2, KRT1, WDFY3, EPN3, PRDX5, PIEZO1, MUC2, GRHL2, RAET1G, AMY2B, SART3, TAF12, LAMA4, NUDT16, ARL11, UROD,
NEUROG3, CPSF2, CPSF1, RBM17, NR1H3, GGCT, FAT2, KIF4A, NR2E1, HOXD12, RPL31, DDX23, PDE7B, ARID3B, TNPO3, SNRPD3, CTNNBIP1, CLEC5A, VAMP7, TMEM97, RPS17, POR, TAF15, MARCHF5, S100A11,
PURB, MAGOHB, SUGP1, HM13, EN2, SLC25A1, PSMB6, KDM4E, DENR, ADH6, GRIA1, FOXQ1, H2AC13, ABCB8, ADCY7, TCEA2, AKR1B10, DHX36, PARP9, DIS3L2, CNR2, PDX1, INSM1, ZNF148, ATAD5,
PSMD3, EPX, RANBP17, HMG20B, DDX20, FRMD6, SNUPN, PTPN3, SPAG9, TMEM14C, CCDC88C, PTH1R, GNG8, IL18BP, NLRP12, TRIM44, ORAI2, SETX, GLO1, CPA3, KCNH6, CAMK1, L3MBTL3, CCL16, ERAP1,
GPA33, FOXD1, IFIT5, PCDH11X, CNTRL, GSDMC, TRIM37, EDC4, PPA1, FCRL2, STK33, LPIN1, RHCE, GRAMD1B, SLC38A5, SH3GLB1, APLNR, MAGEA2B, YAF2, GHR, SETD6, FLOT2, PLK5, FGL2, CTH,
SULT1B1, BEX3, SLC4A1, B4GALT1, SH2D3A, ELMO1, PAK5, CCAR1, PHLDA1, FLVCR1, CENPU, ZBTB38, MTA3, RPL38, NCKAP1L, NOL3, LTK, IL18RAP, ZFP42, STIP1, ITGB8, MAP3K12, FOXP2, LGALS8, RPN1,
GBP2, CAVIN1, ANTXR1, TMBIM4, TBPL2, TMPO, MGAT5, LHX1, RNF114, TJP2, SDF4, HERPUD1, KLF12, ABI2, USP39, ADAM28, PLP1, PLIN2, ATP5IF1, ADGRL1, CDCA3, BRD8, MMEL1, KIF14, APTX,
PIGR, TRMT112, SIRPG, HOMER1, CYP11A1, CASD1, ACOX1, COL5A1, HEXIM2, OS9, PKLR, PDCD6, VAMP2, ATN1, BCAR3, HJURP, CDC42EP3, CDCA5, ATP2A2, PDE6B, EIF2AK1, IFNL2, FXR2, PCDH10, LRRFIP1,
MACF1, ATXN7L3, MAGEA2, SAP18, ECE1, FGF19, GAP43, ST3GAL6, MTCH2, RGS7, DDX39B, DCP1A, ADH1A, RNF220, LXN, SULT1A1, TRIM11, OR2AT4, FKBP8, UBA52, USP12, PREX2, SPTBN1, SUN2, GPRC5A,
DR1, DTL, CDK11A, IFI44, BDH2, CLK1, MST1, HNRNPH2, CREB5, CDK10, RPS3A, ROBO2, PSME1, HLA-DMB, CAMK2A, ZNF292, EYA3, GRIN2B, TEF, MBNL2, AASDHPPT, EIF4H, TFAP4, FBN1, ORAI3,
UBE4B, NANOGP8, SCML2, CTNNA3, LRRC32, SOX8, ESM1, PRKCH, POLD2, VDAC3, EPOP, B4GAT1-DT, NR5A1, EPGN, FRAT1, TNFAIP8, ADCY9, NFYC, BLVRB, RPE65, HRH1, JAGN1, NOP53, PSMB2, LAMB3,
RPRM, IWS1, CNOT7, SULT1C3, PLXNB2, RRAD, CUL7, CFB, RGS11, EDIL3, PUM2, MMP16, CD101, DEDD, MYO5A, BTG4, PNLIP, GLG1, SULF1, FBXL5, PELP1, PDE3B, STYK1, MYL12B, MGAT3,
MBTPS1, PZP, POLR2B, SLC25A5, GPKOW, ZBP1, MYF6, CSNK2B, TRPC6, CDC16, DSG1, COP1, RGS5, MAP4, JUP, RCC2, GEN1, STAU1, NME4, ATXN3, TRIM14, ABCB11, RPS23, PSMD2, SEC31A,
TNFRSF6B, ELF1, LTC4S, NT5C3A, SLC25A6, ANXA7, S100A1, RBM14, AAK1, MYH1, CFP, ADAM8, RPL8, MAP3K10, RHOT1, G0S2, HMOX2, DHX34, IFI44L, ZNF91, RTL1, YPEL5, CALB2, VAPA, ARHGEF6,
VRK1, TRIM66, CALCA, SPRYD7, GTF3A, MTHFD2L, CD14, PTPRF, RGS21, LETMD1, LALBA, POLR1A, SENP7, PUF60, PARP15, JMY, RPL23A, KL, NUP58, LFNG, PPM1A, COBLL1, RGS8, DYNLL1, MAPK8IP1,
TSPAN1, PHYH, HTATIP2, REEP5, DCAF16, SLC43A2, PLIN1, GCK, OTUD5, MSL2, SLPI, SF3B6, TENT4B, ADCY4, SIGLEC14, UGT8, NEK6, CLK4, PRKAB1, EPB42, SORT1, RAB4A, GINS1, DOK3, NKX6-1
